Organism: Homo sapiens
Source: Harmonizome dataset GO Biological Process Annotations 2015
Set type: biological process

Genes (20):
- ADORA1 (adenosine A1 receptor)
- ATP1A2 (ATPase Na+/K+ transporting subunit alpha 2)
- FTO (FTO alpha-ketoglutarate dependent dioxygenase)
- GLRA1 (glycine receptor alpha 1)
- GLS (glutaminase)
- GRIN1 (glutamate ionotropic receptor NMDA type subunit 1)
- GSX2 (GS homeobox 2)
- MECP2 (methyl-CpG binding protein 2)
- MTG1 (mitochondrial ribosome associated GTPase 1)
- MTG2 (mitochondrial ribosome associated GTPase 2)
- NLGN1 (neuroligin 1)
- NLGN2 (neuroligin 2)
- NLGN3 (neuroligin 3)
- NR4A2 (nuclear receptor subfamily 4 group A member 2)
- PASK (PAS domain containing serine/threonine kinase)
- PBX3 (PBX homeobox 3)
- PHOX2A (paired like homeobox 2A)
- PHOX2B (paired like homeobox 2B)
- TLX3 (T cell leukemia homeobox 3)
- TSHZ3 (teashirt zinc finger homeobox 3)

Set: regulation of respiratory gaseous exchange
Any process that modulates the frequency, rate or extent of the process of gaseous exchange between an organism and its environment. (Gene Ontology, GO_0043576)
Link: http://amigo.geneontology.org/amigo/term/GO:0043576
